protoheme IX farnesyltransferase activity
Aspergillus nidulans FGSC A4, Gene Ontology annotations

Catalysis of the reaction: protoheme IX + (2E,6E)-farnesyl diphosphate + H2O = heme O + diphosphate.

Identifier: GO:0008495
Synonyms: haem O synthase activity; heme A:farnesyltransferase activity; heme O synthase activity; protohaem IX farnesyltransferase activity
Parent terms: is a prenyltransferase activity
Aspect: molecular function
Evidence codes: IBA biological aspect of ancestor; IEA electronic annotation

Genes annotated directly (1):
- cox10 (protoheme IX farnesyltransferase): enables, IBA; IEA
